GO term: trehalose metabolic process
Species: Escherichia coli K-12
Database: Gene Ontology annotations
Description: The chemical reactions and pathways involving trehalose, a disaccharide that consists of two molecules of glucose and is isomeric with sucrose.
Identifier: GO:0005991
Synonyms: mycose metabolic process; mycose metabolism; mykose metabolic process; mykose metabolism; trehalose metabolism
Parent terms: is a disaccharide metabolic process
Child terms with annotated genes: trehalose biosynthetic process (2); trehalose catabolic process (4)
Aspect: biological process
Evidence codes: IEA electronic annotation

Genes annotated directly: involved in, IEA (4):
- ygjK (glycoside hydrolase)
- treR (DNA-binding transcriptional repressor TreR)
- treF (cytoplasmic trehalase)
- treA (periplasmic trehalase)

Further genes annotated to more specific terms (3):
otsA, otsB, treC
